microRNA set: GO0032849 positive regulation of cellular ph reduction
Species: Homo sapiens
Database: miEAA, miRWalk GO mature

microRNAs (4):
hsa-miR-26a-5p, hsa-miR-26b-5p, hsa-miR-335-5p, hsa-miR-99b-3p
